Organism: Homo sapiens
Source: Enrichr library PFOCR Pathways 2023
Set type: genes read from a pathway figure of a published paper
Resource: https://pfocr.wikipathways.org/

Genes (9):
GAS1, GLI1, GLI2, ITCH, NUMB, PRMT1, PRMT5, PRMT7, SUFU

Set: PMC7565022 F4
Study: PMC7565022
